# urinary urgency

Organism: Homo sapiens
Source: Harmonizome dataset HPO Gene-Disease Associations
Set type: phenotype
Association: gene-phenotype associations by mapping disease genes to disease phenotypes
Measurement: association by data aggregation

Urge incontinence is the strong, sudden need to urinate. (Human Phenotype Ontology, HP_0000012)

Genes (18):
- ATL1 (atlastin GTPase 1)
- ATXN10 (ataxin 10)
- B4GALNT1 (beta-1,4-N-acetyl-galactosaminyltransferase 1)
- FA2H (fatty acid 2-hydroxylase)
- HSPD1 (heat shock protein family D (Hsp60) member 1)
- KIF5A (kinesin family member 5A)
- MARS2 (methionyl-tRNA synthetase 2, mitochondrial)
- NIPA1 (NIPA magnesium transporter 1)
- PINK1 (PTEN induced kinase 1)
- REEP1 (receptor accessory protein 1)
- RTN2 (reticulon 2)
- SACS (sacsin molecular chaperone)
- SPAST (spastin)
- SPG11 (SPG11 vesicle trafficking associated, spatacsin)
- SPG7 (SPG7 matrix AAA peptidase subunit, paraplegin)
- TRPV4 (transient receptor potential cation channel subfamily V member 4)
- WASHC5 (WASH complex subunit 5)
- ZFYVE26 (zinc finger FYVE-type containing 26)

Link: http://compbio.charite.de/hpoweb/showterm?id=HP:0000012
